Organism: Homo sapiens
Source: DSigDB
Evidence: Therapeutic Target Database

Inhibitor (5):
CHRM4, CHRM3, CHRM2, CHRM5, CHRM1

Compound: CHEMBL163661
